EGR4 (early growth response 4)
Homo sapiens, ChEA3 tissue library, pancreas

Content: genes co-expressed with the factor in samples of this tissue

Co-expressed genes (300):
NUPR2, CMTM8, ALKBH7, ZNF706, CCR10, DGCR6, CCDC107, C18orf32, RPS4XP22, RIPPLY2, SMDT1, MMP24OS, KRT10, RP11-452N17.1, HSD11B1L, OCEL1, MZT2B, TRAPPC5, GADD45GIP1, LY6H, PTRH1, PKIB, ATP5F1D, CISD3, RP11-195F19.5,
RPL3P4, FSCN3, HSD17B14, MZT2A, ZNF428, SERF1A, CHCHD5, CRYGD, MAFF, HINT2, RP11-217O12.1, MCEE, LRRC69, NDUFAF8, NPAS4, WIPF3, NICOL1, LSMEM2, BBLN, SPCS1, SURF1, FDX2, CMC1, FAM174A, LPAR4,
MRPL41, NDUFAF3, SELENOM, TTC32, SMIM29, ACYP2, CHCHD10, HMGN3, NBDY, A1BG, TIMM13, ABHD14A, COX17, MRPL53, CTD-2550O8.5, GUSBP3, LIN7B, TMEM191C, DEMA1, FMC1, PIGP, DNPH1, ZBED11, RP11-864N7.2, MRPL34,
ANAPC11, PCP4, EOLA1, CTC-260F20.3, NDUFB6, TIMM29, LENG1, MAGIX, UQCC2, COA5, RABAC1, MPLKIP, DDRGK1, MICOS13, FAAP20, ING2, DNAJC30, VMA22, SEC61B, C19orf73, ATAD3C, RBX1, DMAC1, RTBDN, CUTA,
CEP15, SDF2L1, SDHAF1, CATSPERQ, NKX2-2, NDUFB4, RSPH9, OCIAD2, COX5B, TRAPPC6A, ATP6V1C2, POLR2J, MCUB, NDUFB7, FBXL15, SMIM19, ATG10, FAM229B, FKBP1B, HIGD2A, SNCB, BCKDHA, RNF7, DDTL, METTL23,
SPDYA, TCEAL1, TRAPPC2B, CCDC152, DCTN3, PEX39, LRRC75A, NECAB1, MRPL54, SMIM26, B3GALT4, UQCR10, PIN4, TMEM42, TGFBR3L, CTC-431G16.3, CRB3, PGLS, RP11-170N16.1, AL592183.1, OXLD1, SMCO4, COX6C, UQCR11, C1orf122,
SHOX, MCMDC2, IDNK, THAP7, TOMM7, BEX2, RP11-111F5.5, TMA7, RP11-52B19.10, C15orf61, RPP21, ANTKMT, SHISAL2B, AC241585.1, SMIM20, SLC25A4, RP1-69B13.2, PHPT1, KCNJ2, CYB5A, TM2D1, LAGE3, TMEM160, MIEN1, TSTD1,
LTC4S, RNASEH2C, SPACA9, CRH, IGLL1, NDUFA2, PTS, GNG7, NDUFS7, SMIM11, SNHG32, PYURF, RPL21P24, NPM2, CTD-2207O23.10, NDUFB2, ZFAND2B, RP11-434D12.1, CALY, AC016708.2, LAMTOR4, RPL17-C18orf32, RWDD1, SAT2, SURF2,
CTD-2576F9.1, CNTD1, DYNLT2B, NFU1, AC009014.3, LYRM9, CNBD2, ODAD3, RP11-208P4.1, RAB3A, ARMCX7P, HOPX, ERLN, PRRG3, NDUFA11, ATP5F1E, RPL36A-HNRNPH2, P2RX6P, MRPL57, MED10, FAM174C, MSRB2, ATP6V1F, RP3-340H11.2, SELENOK,
JOSD2, ANKRD39, RP11-346C16.1, WDR83OS, ZNF90, COX7A2L, RPS28, COA3, C19orf53, SERF1B, DDT, ZSWIM7, BLOC1S1, NPC2, SELENOH, NDUFA7, SVBP, SYNGR4, SCGB2A1, FXYD2, DUT, LSM7, PSENEN, PLGRKT, EIF1B,
SMIM1, COX7A2, RPL31P59, DMRTC1B, FAM162A, PHKG1, HAGH, CDKN1C, IFT20, RPS19BP1, RPL23AP56, SYNE4, VKORC1, KGD4, CHCHD7, MDP1, SERP2, NMB, MED30, SSR4, NUDT14, HINT1, SPAG16, CISD1, ARLN,
MTCP1, NDUFC1, GCHFR, TIMM17B, NPW, DBP, COX16, NOC2LP1, BOLA3, SS18L2, LSM6, FTLP4, B3GNT8, TSTD3P, RP11-558O12.1, GDAP1L1, PIN1, ATP5PF, RP11-49K24.6, YBEY, RPS9, RP1-37E16.12, POLR2F, NDUFC2, COMMD6
